Organism: Rattus norvegicus
Source: Rat Genome Database disease ontology annotations
Evidence codes: ISO sequence orthology

Genes annotated directly (1):
- Wdpcp (WD repeat containing planar cell polarity effector): ISO from CTD; ISO from OMIM; ISO from ClinVar PMID:16199547

Disease: congenital heart defects, hamartomas of tongue, and polysyndactyly
A syndrome characterized by congenital heart defects, hamartomas of tongue, and polysyndactyly that has material basis in homozygous or compound heterozygous mutation in the WDPCP gene on chromosome 2p15.
Identifier: DOID:0111591
Synonyms: CHDTHP; heart defect, tongue hamartoma and polysyndactyly; heart defect-tongue hamartoma-polysyndactyly syndrome; Orstavik Lindemann Solberg syndrome; Ostravik-Lindemann-Solberg syndrome
Parent terms: is a autosomal recessive disease; is a syndactyly; is a congenital heart disease; is a syndrome; is a hamartoma; is a Tongue Neoplasms
